Organism: Macaca mulatta
Source: Gene Ontology annotations
Aspect: biological process
Evidence codes: IEA electronic annotation

Genes annotated directly (1):
- SLC25A10 (solute carrier family 25 member 10): involved in, IEA

GO term: oxaloacetate(2-) transmembrane transport
The directed movement of oxaloacetate(2-) across a membrane.
Identifier: GO:1902356
Parent terms: is a oxaloacetate transport; is a carboxylic acid transmembrane transport
